Pathway: Methadone Action Pathway
Species: Mus musculus
Database: PathWhiz, Enrichment Map gene sets
Identifier: PW000414
Note: members projected from human orthologs

Genes (31):
- Adra1a (adrenergic receptor, alpha 1a)
- Atp1a1 (ATPase, Na+/K+ transporting, alpha 1 polypeptide)
- Atp1a2 (ATPase, Na+/K+ transporting, alpha 2 polypeptide)
- Atp1a3 (ATPase, Na+/K+ transporting, alpha 3 polypeptide)
- Atp1b1 (ATPase, Na+/K+ transporting, beta 1 polypeptide)
- Atp1b2 (ATPase, Na+/K+ transporting, beta 2 polypeptide)
- Atp1b3 (ATPase, Na+/K+ transporting, beta 3 polypeptide)
- Cacna1a (calcium channel, voltage-dependent, P/Q type, alpha 1A subunit)
- Cacna2d2 (calcium channel, voltage-dependent, alpha 2/delta subunit 2)
- Cacnb1 (calcium channel, voltage-dependent, beta 1 subunit)
- Chrna4 (cholinergic receptor, nicotinic, alpha polypeptide 4)
- Chrnb2 (cholinergic receptor nicotinic beta 2 subunit)
- Cyp2b10 (cytochrome P450, family 2, subfamily b, polypeptide 10)
- Cyp2c50 (cytochrome P450, family 2, subfamily c, polypeptide 50)
- Cyp2c65 (cytochrome P450, family 2, subfamily c, polypeptide 65)
- Cyp2d22 (cytochrome P450, family 2, subfamily d, polypeptide 22)
- Cyp3a13 (cytochrome P450, family 3, subfamily a, polypeptide 13)
- Cyp3a16 (cytochrome P450, family 3, subfamily a, polypeptide 16)
- Drd1 (dopamine receptor D1)
- Grin1 (glutamate receptor, ionotropic, NMDA1 (zeta 1))
- Grin2a (glutamate receptor, ionotropic, NMDA2A (epsilon 1))
- Htr1a (5-hydroxytryptamine (serotonin) receptor 1A)
- Kcnd2 (potassium voltage-gated channel, Shal-related family, member 2)
- Oprm1 (opioid receptor, mu 1)
- Pcsk2 (proprotein convertase subtilisin/kexin type 2)
- Pomc (pro-opiomelanocortin-alpha)
- Scn10a (sodium channel, voltage-gated, type X, alpha)
- Scn1b (sodium channel, voltage-gated, type I, beta)
- Slc6a2 (solute carrier family 6 (neurotransmitter transporter, noradrenalin), member 2)
- Slc6a3 (solute carrier family 6 (neurotransmitter transporter, dopamine), member 3)
- Slc6a4 (solute carrier family 6 (neurotransmitter transporter, serotonin), member 4)
